microRNA set: Wnt-protein binding (GO:0017147)
Species: Mus musculus
Database: miEAA, GO Annotations indirect mature

microRNAs (75):
mmu-let-7b-5p, mmu-miR-1192, mmu-miR-1195, mmu-miR-124-3p, mmu-miR-126a-3p, mmu-miR-129-5p, mmu-miR-139-5p, mmu-miR-149-5p, mmu-miR-181a-5p, mmu-miR-183-5p, mmu-miR-184-3p, mmu-miR-188-3p, mmu-miR-1897-5p, mmu-miR-1903, mmu-miR-194-5p, mmu-miR-1955-3p, mmu-miR-1958, mmu-miR-19a-3p, mmu-miR-19b-3p, mmu-miR-1a-3p, mmu-miR-206-3p, mmu-miR-21a-5p, mmu-miR-26a-5p, mmu-miR-297a-5p, mmu-miR-297b-3p,
mmu-miR-301b-3p, mmu-miR-3059-5p, mmu-miR-3065-5p, mmu-miR-3076-5p, mmu-miR-3082-5p, mmu-miR-3083-5p, mmu-miR-3089-5p, mmu-miR-30e-5p, mmu-miR-31-5p, mmu-miR-3113-5p, mmu-miR-323-3p, mmu-miR-324-3p, mmu-miR-335-3p, mmu-miR-340-5p, mmu-miR-344d-3p, mmu-miR-344e-3p, mmu-miR-3473c, mmu-miR-369-3p, mmu-miR-374b-5p, mmu-miR-376c-3p, mmu-miR-3961, mmu-miR-3968, mmu-miR-3971, mmu-miR-410-3p, mmu-miR-466a-3p,
mmu-miR-466d-3p, mmu-miR-466d-5p, mmu-miR-466e-3p, mmu-miR-466i-5p, mmu-miR-466k, mmu-miR-466l-5p, mmu-miR-466n-3p, mmu-miR-467f, mmu-miR-467g, mmu-miR-493-3p, mmu-miR-495-3p, mmu-miR-497a-5p, mmu-miR-499-5p, mmu-miR-544-5p, mmu-miR-654-3p, mmu-miR-669b-5p, mmu-miR-669e-5p, mmu-miR-669f-3p, mmu-miR-669m-3p, mmu-miR-673-5p, mmu-miR-690, mmu-miR-742-3p, mmu-miR-7b-5p, mmu-miR-804, mmu-miR-9-5p
